# skin morphogenesis

Organism: Danio rerio
Source: Gene Ontology annotations
Aspect: biological process
Evidence codes: IGI genetic interaction; IMP mutant phenotype

The process in which the anatomical structures of the skin are generated and organized. The skin is the external membranous integument of an animal. In vertebrates the skin generally consists of two layers, an outer nonsensitive and nonvascular epidermis (cuticle or skarfskin) composed of cells which are constantly growing and multiplying in the deeper, and being thrown off in the superficial layers, as well as an inner, sensitive and vascular dermis (cutis, corium or true skin) composed mostly of connective tissue.

Genes annotated directly (3):
- fbln1 (fibulin 1): acts upstream of or within, IGI with ZFIN:ZDB-MRPHLNO-100528-8, ZFIN:ZDB-MRPHLNO-121030-1 PMID:22771579
- fgfr1a (fibroblast growth factor receptor 1a): acts upstream of or within, IMP PMID:19733072
- hmcn2 (hemicentin 2): acts upstream of or within, IGI with ZFIN:ZDB-MRPHLNO-100528-8, ZFIN:ZDB-MRPHLNO-121030-1 PMID:22771579

Identifier: GO:0043589
Parent terms: is a animal organ morphogenesis; part of skin development
